Organism: Canis lupus familiaris
Source: Gene Ontology annotations
Aspect: biological process
Evidence codes: IEA electronic annotation

Genes annotated directly (1):
- HOXA1 (homeobox A1): involved in, IEA

GO term: outer ear morphogenesis
The process in which the anatomical structures of the outer ear are generated and organized. The outer ear is the part of the ear external to the tympanum (eardrum). It consists of a tube (the external auditory meatus) that directs sound waves on to the tympanum, and may also include the external pinna, which extends beyond the skull.
Identifier: GO:0042473
Parent terms: is a embryonic morphogenesis; part of ear morphogenesis
